# Oligodendrocyte, Cortex

Organism: Homo sapiens
Source: CellMarker 2.0
Tissue: Cortex
Condition: normal

Marker genes (8):
- OLIG2 (oligodendrocyte transcription factor 2): experiment (PMID 34675437)
- MOG (myelin oligodendrocyte glycoprotein): experiment (PMID 31456032, 32826893)
- MOBP (myelin associated oligodendrocyte basic protein): experiment (PMID 31456032, 32826893)
- GPR37 (G protein-coupled receptor 37): experiment (PMID 31456032)
- SOX10 (SRY-box transcription factor 10): experiment (PMID 31456032)
- OLIG1 (oligodendrocyte transcription factor 1): experiment (PMID 32826893, 34675437)
- VCAN (versican): experiment (PMID 32826893)
- PDGFRA (platelet derived growth factor receptor alpha): experiment (PMID 34675437)

Cell Ontology: CL:0000128
Papers: The TMEM106B FTLD-protective variant, rs1990621, is also associated with increased neuronal proportion. Acta neuropathologica 2019 (PMID 31456032) | A single-cell atlas of the human substantia nigra reveals cell-specific pathways associated with neurological disorders. Nature communications 2020 (PMID 32826893) | Human ALS/FTD brain organoid slice cultures display distinct early astrocyte and targetable neuronal pathology. Nature neuroscience 2021 (PMID 34675437)
